Organism: Homo sapiens
Source: Human Phenotype Ontology gene annotations

Genes with this phenotype in their diseases (15):
- COL12A1 (collagen type XII alpha 1 chain): Bethlem muscular dystrophy (ORPHA:610, frequent)
- COL6A1 (collagen type VI alpha 1 chain): Bethlem muscular dystrophy (ORPHA:610, frequent)
- COL6A2 (collagen type VI alpha 2 chain): Bethlem myopathy 1B (OMIM:620725, 5/9); Bethlem muscular dystrophy (ORPHA:610, frequent)
- COL6A3 (collagen type VI alpha 3 chain): Bethlem muscular dystrophy (ORPHA:610, frequent)
- DLK1 (delta like non-canonical Notch ligand 1): Kagami-Ogata syndrome due to paternal uniparental disomy of chromosome 14 (ORPHA:96334, occasional)
- FLNA (filamin A): frontometaphyseal dysplasia 1 (OMIM:305620, 10/11); Frontometaphyseal dysplasia (ORPHA:1826, frequent)
- KRT1 (keratin 1): Epidermolytic palmoplantar keratoderma (ORPHA:2199, frequent)
- KRT14 (keratin 14): Naegeli-Franceschetti-Jadassohn syndrome (ORPHA:69087, occasional)
- KRT16 (keratin 16): Epidermolytic palmoplantar keratoderma (ORPHA:2199, frequent)
- KRT9 (keratin 9): Epidermolytic palmoplantar keratoderma (ORPHA:2199, frequent)
- MAP3K7 (mitogen-activated protein kinase kinase kinase 7): Frontometaphyseal dysplasia (ORPHA:1826, frequent)
- MEG3 (maternally expressed 3): Kagami-Ogata syndrome due to paternal uniparental disomy of chromosome 14 (ORPHA:96334, occasional)
- MMP2 (matrix metallopeptidase 2): multicentric osteolysis, nodulosis, and arthropathy (OMIM:259600, 1/1)
- RTL1 (retrotransposon Gag like 1): Kagami-Ogata syndrome due to paternal uniparental disomy of chromosome 14 (ORPHA:96334, occasional)
- UBA1 (ubiquitin like modifier activating enzyme 1): Infantile-onset X-linked spinal muscular atrophy (ORPHA:1145, frequent)

Further genes annotated to more specific terms (214):
TBR1, FGFR3, MUSK, TPRKB, UBE4B, BCR, POLR3A, FEM1B, KCNAB2, ORC4, ARPC4, MMP23B, MYH3, PDPN, OSGEP, EMG1, RPL10, RERE, ARID1B, SLC18A3, MEGF8, HES7, ZNF407, KCNK9, POLR3GL,
GABRD, COL11A1, COL1A1, IDUA, PEX1, CUL4B, ZMPSTE24, NAA10, RAPSN, NUP88, NUP107, TP53RK, PSMB8, LMNA, ERCC6, GPC4, NR4A2, ALX3, CLCF1, OCRL, DST, TCTN3, CCBE1, FBXO22, ROR2,
TMEM70, TGFBR1, GMNN, MAFB, ZDHHC9, MYOD1, TPM2, RTTN, SMAD3, COL17A1, CSGALNACT1, GPKOW, ADAT3, TGDS, CCDC22, TUBA1A, ORC6, SKI, SPEN, CASZ1, APC2, COG5, MAGEL2, WNT5A, HOXD13,
ECE1, NEDD4L, IPO8, LAMB3, TBX3, LIFR, ADAMTSL2, KDM5B, TBX6, DHODH, MED25, TGFB3, ACTG2, PRDM16, KIF21A, ADAMTS15, TWIST2, SCARF2, SLC39A13, RAB23, MKS1, TGFB2, MAPK1, CDT1, CRLF1,
HSPG2, FERMT1, TOR1AIP1, FBN1, DVL1, SLC26A2, NSD1, HINT1, ALX1, TBX2, CDC6, CAPN3, TBC1D2B, CHST3, FGD1, SMC1A, SMARCAD1, SHH, PRKCZ, PIGL, MED12, MYBPC1, ERCC2, ADAMTS3, XYLT1,
TRPS1, SLC35A2, DOK7, ERI1, RIPPLY2, RAB3GAP1, WDR73, LAGE3, NOD2, NUP133, ASXL3, NLRP3, CRKL, RPL17, MESP2, KMT2A, FGFR1, TRPV4, TGFBR2, MORC2, SMG9, FAT4, ERCC1, PEX6, ERCC5,
FKTN, YRDC, CDC45, REL, PAX3, SCN4A, SOX9, MYL11, CHRNG, FBN2, NXN, WDR4, PIEZO2, NALCN, CCN6, DLL3, DVL3, LMBR1, TLK2, CANT1, GNPNAT1, MEGF10, LFNG, TNNI2, SH3PXD2B,
TDO2, TNNT3, SMOC1, PRG4, FZD2, FBXO11, SLC29A3, GPC3, EFNB1, GDF5, LMX1B, WSB2, NOG, BCOR, ORC1, GON7, UPF3B, ANTXR2, EZH2, KAT6B, LUZP1, GTPBP2, SUZ12, BCL11A, PLOD3,
GJA1, COL11A2, SLC35A3, SMAD2, SIN3A, KDM5C, L1CAM, MBTPS2, GLDN, XPO1, TUBB3, IGHMBP2, H4C9, FBXO28

Phenotype: Interphalangeal joint contracture of finger
Chronic loss of joint motion in an interphalangeal joint of a finger due to structural changes in non-bony tissue.
Identifier: HP:0001220
Synonyms: Interphalangeal joint flexion contractures
Parent terms: is a Flexion contracture of finger
Child terms with annotated genes: Interphalangeal thumb joint contracture (2); Contracture of the distal interphalangeal joint of the fingers (6); Camptodactyly of finger (214)
